Organism: Mus musculus
Source: miEAA, NPInter mature

microRNAs (4):
mmu-miR-300-3p, mmu-miR-742-3p, mmu-miR-294-3p, mmu-miR-6240

microRNA set: Smyd3
